# Human parvovirus 4 VP1

Organism: Homo sapiens
Source: Enrichr library Virus-Host PPI P-HIPSTer 2020
Set type: human proteins that interact, or are predicted to interact, with a virus or viral protein
Resource: http://phipster.org/

Genes (26):
- BRCA1 (BRCA1 DNA repair associated)
- CD8A (CD8 subunit alpha)
- YWHAE (tyrosine 3-monooxygenase/tryptophan 5-monooxygenase activation protein epsilon)
- ITGA4 (integrin subunit alpha 4)
- TERF2 (telomeric repeat binding factor 2)
- CDK2 (cyclin dependent kinase 2)
- STAT1 (signal transducer and activator of transcription 1)
- GRB2 (growth factor receptor bound protein 2)
- YWHAQ (tyrosine 3-monooxygenase/tryptophan 5-monooxygenase activation protein theta)
- YWHAZ (tyrosine 3-monooxygenase/tryptophan 5-monooxygenase activation protein zeta)
- STAT3 (signal transducer and activator of transcription 3)
- NPM1 (nucleophosmin 1)
- FN1 (fibronectin 1)
- CSNK2A1 (casein kinase 2 alpha 1)
- ARHGEF4 (Rho guanine nucleotide exchange factor 4)
- HSPA5 (heat shock protein family A (Hsp70) member 5)
- VCAM1 (vascular cell adhesion molecule 1)
- GSK3B (glycogen synthase kinase 3 beta)
- TERF1 (telomeric repeat binding factor 1)
- YWHAB (tyrosine 3-monooxygenase/tryptophan 5-monooxygenase activation protein beta)
- SRC (SRC proto-oncogene, non-receptor tyrosine kinase)
- YWHAG (tyrosine 3-monooxygenase/tryptophan 5-monooxygenase activation protein gamma)
- YWHAH (tyrosine 3-monooxygenase/tryptophan 5-monooxygenase activation protein eta)
- SFN (stratifin)
- CTNNB1 (catenin beta 1)
- TRIB3 (tribbles pseudokinase 3)
